Organism: Homo sapiens
Source: Human Phenotype Ontology gene annotations

Genes with this phenotype in their diseases (5):
- F12 (coagulation factor XII): congenital factor XII deficiency (OMIM:234000)
- F5 (coagulation factor V): congenital factor V deficiency (OMIM:227400)
- F9 (coagulation factor IX): hemophilia B (OMIM:306900)
- PSKH1 (protein serine kinase H1): cholestasis, progressive familial intrahepatic, 13 (OMIM:620962, 1/1)
- VWF (von Willebrand factor): von Willebrand disease 1 (OMIM:193400)

Phenotype: Prolonged whole-blood clotting time
An abnormal prolongation (delay) in the time required by whole blood to produce a visible clot.
Identifier: HP:0005542
Synonyms: Prolonged clotting time
Parent terms: is a Abnormality of coagulation
